# ARTENIMOL

Organism: Homo sapiens
Source: Probes & Drugs

Targets (5):
- ALDH1A1 (aldehyde dehydrogenase 1 family member A1): biochemical pActivity 4.35
- CYP3A4 (cytochrome P450 family 3 subfamily A member 4): biochemical pActivity 4.9
- HTT (huntingtin): biochemical pActivity 5.7
- LMNA (lamin A/C): biochemical pActivity 5.0
- TP53 (tumor protein p53): biochemical pActivity 4.6
